Carcinoma ductal breast
Homo sapiens, miEAA, MNDR precursor

microRNAs (395):
hsa-let-7c, hsa-let-7d, hsa-let-7e, hsa-let-7g, hsa-let-7i, hsa-mir-100, hsa-mir-106a, hsa-mir-106b, hsa-mir-10a, hsa-mir-10b, hsa-mir-1179, hsa-mir-1180, hsa-mir-1181, hsa-mir-1183, hsa-mir-1202, hsa-mir-1207, hsa-mir-122, hsa-mir-1224, hsa-mir-1227, hsa-mir-1228, hsa-mir-1229, hsa-mir-1231, hsa-mir-1234, hsa-mir-1236, hsa-mir-1245a,
hsa-mir-1245b, hsa-mir-1246, hsa-mir-1247, hsa-mir-1249, hsa-mir-1256, hsa-mir-125a, hsa-mir-126, hsa-mir-1260a, hsa-mir-1266, hsa-mir-127, hsa-mir-1271, hsa-mir-1273c, hsa-mir-1275, hsa-mir-1286, hsa-mir-1287, hsa-mir-1290, hsa-mir-1293, hsa-mir-1296, hsa-mir-1297, hsa-mir-1299, hsa-mir-1301, hsa-mir-1303, hsa-mir-1305, hsa-mir-130a, hsa-mir-130b,
hsa-mir-132, hsa-mir-1322, hsa-mir-1323, hsa-mir-133b, hsa-mir-134, hsa-mir-135b, hsa-mir-136, hsa-mir-139, hsa-mir-140, hsa-mir-141, hsa-mir-142, hsa-mir-143, hsa-mir-144, hsa-mir-145, hsa-mir-1469, hsa-mir-146a, hsa-mir-146b, hsa-mir-1471, hsa-mir-147a, hsa-mir-147b, hsa-mir-148a, hsa-mir-148b, hsa-mir-149, hsa-mir-150, hsa-mir-151a,
hsa-mir-152, hsa-mir-154, hsa-mir-155, hsa-mir-15a, hsa-mir-15b, hsa-mir-17, hsa-mir-181c, hsa-mir-181d, hsa-mir-182, hsa-mir-1827, hsa-mir-183, hsa-mir-185, hsa-mir-186, hsa-mir-187, hsa-mir-188, hsa-mir-18a, hsa-mir-18b, hsa-mir-1909, hsa-mir-190a, hsa-mir-191, hsa-mir-1915, hsa-mir-192, hsa-mir-193a, hsa-mir-193b, hsa-mir-195,
hsa-mir-196b, hsa-mir-197, hsa-mir-198, hsa-mir-199b, hsa-mir-19a, hsa-mir-200a, hsa-mir-200b, hsa-mir-200c, hsa-mir-202, hsa-mir-204, hsa-mir-205, hsa-mir-208a, hsa-mir-208b, hsa-mir-20a, hsa-mir-20b, hsa-mir-210, hsa-mir-211, hsa-mir-212, hsa-mir-214, hsa-mir-215, hsa-mir-216a, hsa-mir-216b, hsa-mir-217, hsa-mir-22, hsa-mir-221,
hsa-mir-222, hsa-mir-223, hsa-mir-224, hsa-mir-2355, hsa-mir-23a, hsa-mir-23b, hsa-mir-25, hsa-mir-26b, hsa-mir-27a, hsa-mir-27b, hsa-mir-28, hsa-mir-2861, hsa-mir-296, hsa-mir-297, hsa-mir-298, hsa-mir-299, hsa-mir-29a, hsa-mir-29c, hsa-mir-300, hsa-mir-301a, hsa-mir-301b, hsa-mir-302a, hsa-mir-302b, hsa-mir-302c, hsa-mir-302d,
hsa-mir-302e, hsa-mir-302f, hsa-mir-30a, hsa-mir-30b, hsa-mir-30d, hsa-mir-30e, hsa-mir-31, hsa-mir-3148, hsa-mir-3151, hsa-mir-3163, hsa-mir-3186, hsa-mir-3196, hsa-mir-32, hsa-mir-320e, hsa-mir-323a, hsa-mir-323b, hsa-mir-324, hsa-mir-325, hsa-mir-328, hsa-mir-330, hsa-mir-331, hsa-mir-335, hsa-mir-337, hsa-mir-338, hsa-mir-339,
hsa-mir-33a, hsa-mir-33b, hsa-mir-340, hsa-mir-342, hsa-mir-345, hsa-mir-346, hsa-mir-34a, hsa-mir-34b, hsa-mir-34c, hsa-mir-361, hsa-mir-362, hsa-mir-363, hsa-mir-365a, hsa-mir-365b, hsa-mir-367, hsa-mir-369, hsa-mir-370, hsa-mir-371a, hsa-mir-372, hsa-mir-373, hsa-mir-374a, hsa-mir-374b, hsa-mir-375, hsa-mir-376b, hsa-mir-376c,
hsa-mir-377, hsa-mir-378a, hsa-mir-378b, hsa-mir-378e, hsa-mir-378f, hsa-mir-378g, hsa-mir-378h, hsa-mir-378i, hsa-mir-379, hsa-mir-381, hsa-mir-382, hsa-mir-383, hsa-mir-384, hsa-mir-3940, hsa-mir-409, hsa-mir-410, hsa-mir-411, hsa-mir-422a, hsa-mir-423, hsa-mir-424, hsa-mir-425, hsa-mir-4257, hsa-mir-4306, hsa-mir-431, hsa-mir-432,
hsa-mir-433, hsa-mir-448, hsa-mir-449a, hsa-mir-449b, hsa-mir-449c, hsa-mir-450b, hsa-mir-451b, hsa-mir-452, hsa-mir-454, hsa-mir-455, hsa-mir-483, hsa-mir-485, hsa-mir-487a, hsa-mir-487b, hsa-mir-488, hsa-mir-489, hsa-mir-490, hsa-mir-491, hsa-mir-492, hsa-mir-493, hsa-mir-494, hsa-mir-495, hsa-mir-497, hsa-mir-498, hsa-mir-499a,
hsa-mir-499b, hsa-mir-500a, hsa-mir-500b, hsa-mir-501, hsa-mir-502, hsa-mir-503, hsa-mir-504, hsa-mir-505, hsa-mir-506, hsa-mir-507, hsa-mir-508, hsa-mir-510, hsa-mir-511, hsa-mir-513b, hsa-mir-513c, hsa-mir-517a, hsa-mir-517c, hsa-mir-518b, hsa-mir-518c, hsa-mir-518e, hsa-mir-518f, hsa-mir-519b, hsa-mir-519c, hsa-mir-519d, hsa-mir-519e,
hsa-mir-520a, hsa-mir-520b, hsa-mir-520c, hsa-mir-520d, hsa-mir-520e, hsa-mir-520f, hsa-mir-520g, hsa-mir-520h, hsa-mir-522, hsa-mir-523, hsa-mir-524, hsa-mir-525, hsa-mir-526b, hsa-mir-527, hsa-mir-532, hsa-mir-539, hsa-mir-542, hsa-mir-544a, hsa-mir-544b, hsa-mir-545, hsa-mir-548b, hsa-mir-548c, hsa-mir-551a, hsa-mir-552, hsa-mir-557,
hsa-mir-561, hsa-mir-564, hsa-mir-567, hsa-mir-569, hsa-mir-570, hsa-mir-571, hsa-mir-572, hsa-mir-574, hsa-mir-575, hsa-mir-577, hsa-mir-582, hsa-mir-583, hsa-mir-584, hsa-mir-589, hsa-mir-590, hsa-mir-591, hsa-mir-593, hsa-mir-595, hsa-mir-596, hsa-mir-598, hsa-mir-599, hsa-mir-600, hsa-mir-601, hsa-mir-602, hsa-mir-603,
hsa-mir-605, hsa-mir-608, hsa-mir-610, hsa-mir-611, hsa-mir-612, hsa-mir-614, hsa-mir-615, hsa-mir-616, hsa-mir-617, hsa-mir-619, hsa-mir-621, hsa-mir-622, hsa-mir-624, hsa-mir-625, hsa-mir-627, hsa-mir-628, hsa-mir-629, hsa-mir-630, hsa-mir-632, hsa-mir-633, hsa-mir-635, hsa-mir-636, hsa-mir-637, hsa-mir-638, hsa-mir-640,
hsa-mir-641, hsa-mir-642a, hsa-mir-642b, hsa-mir-646, hsa-mir-647, hsa-mir-648, hsa-mir-650, hsa-mir-652, hsa-mir-654, hsa-mir-655, hsa-mir-657, hsa-mir-658, hsa-mir-659, hsa-mir-660, hsa-mir-661, hsa-mir-662, hsa-mir-663a, hsa-mir-663b, hsa-mir-668, hsa-mir-671, hsa-mir-675, hsa-mir-708, hsa-mir-711, hsa-mir-718, hsa-mir-744,
hsa-mir-758, hsa-mir-765, hsa-mir-766, hsa-mir-767, hsa-mir-769, hsa-mir-873, hsa-mir-874, hsa-mir-885, hsa-mir-922, hsa-mir-92b, hsa-mir-93, hsa-mir-933, hsa-mir-935, hsa-mir-938, hsa-mir-942, hsa-mir-95, hsa-mir-96, hsa-mir-98, hsa-mir-99a, hsa-mir-99b
